GO term: histone H4K20 demethylase activity
Species: Xenopus tropicalis
Database: Gene Ontology annotations
Description: Catalysis of the removal of the methyl group from a modified lysine residue at position 20 of the histone H4 protein. This is a dioxygenase reaction that is dependent on Fe(II) and 2-oxoglutarate.
Identifier: GO:0035575
Synonyms: histone demethylase activity (H4-K20 specific); histone demethylase activity (H4K20-specific); histone H4-K20 demethylase activity; histone H4-methyl-lysine-20 demethylase activity; histone H4K20me demethylase activity
Parent terms: is a 2-oxoglutarate-dependent dioxygenase activity; is a histone H4 demethylase activity
Aspect: molecular function
Evidence codes: ISS sequence or structural similarity

Genes annotated directly (1):
- kdm7a (lysine (K)-specific demethylase 7A): enables, ISS
